Organism: Homo sapiens
Source: Harmonizome dataset DisGeNET Gene-Phenotype Associations
Set type: phenotype
Association: gene-phenotype associations curated from genetic association studies
Measurement: genetic association by data aggregation from genome-wide association and other genetic association studies

Genes (13):
AIF1, ALDH1A1, ALDH2, CAMK4, CRH, FKBP4, FKBP5, GRIN2A, HIF1A, PGF, PTPN5, PTPRZ1, TSPO

Gene set: Alcohol Effect
Link: https://www.disgenet.org/browser/0/1/0/C0678356
